Set: Fractured/broken bones in last 5 years 2463
Species: Homo sapiens
Database: Enrichr library UK Biobank GWAS v1
Set type: genes mapped to variants associated with a trait
Resource: https://www.ukbiobank.ac.uk/tag/gwas/

Genes (13):
- FGFRL1 (fibroblast growth factor receptor like 1)
- SOST (sclerostin)
- MBL2 (mannose binding lectin 2)
- STARD3NL (STARD3 N-terminal like)
- KCND2 (potassium voltage-gated channel subfamily D member 2)
- TMEM135 (transmembrane protein 135)
- EYA1 (EYA transcriptional coactivator and phosphatase 1)
- MIMS1 (mitochondrial inner membrane structural 1)
- RSPO3 (R-spondin 3)
- ARHGDIB (Rho GDP dissociation inhibitor beta)
- NUP210 (nucleoporin 210)
- DBX1 (developing brain homeobox 1)
- ERP27 (endoplasmic reticulum protein 27)
